Organism: Homo sapiens
Source: MSigDB 2026.2.Hs, GO biological process

Members (11):
- AURKB (aurora kinase B)
- CDK2 (cyclin dependent kinase 2)
- CDK9 (cyclin dependent kinase 9)
- JAK2 (Janus kinase 2)
- LNCPRESS1 (lncRNA p53 regulated and ESC associated 1)
- PIAS4 (protein inhibitor of activated STAT 4)
- PRKACA (protein kinase cAMP-activated catalytic subunit alpha)
- RNF4 (ring finger protein 4)
- SIRT6 (sirtuin 6)
- SPI1 (Spi-1 proto-oncogene)
- VCP (valosin containing protein)

Gene list: GOBP_NEGATIVE_REGULATION_OF_PROTEIN_LOCALIZATION_TO_CHROMATIN
negative regulation of protein localization to chromatin
Exact source: GO:0120186
